# T59-Kidney Female 8W

Organism: Rattus norvegicus
Source: Enrichr library MoTrPAC 2023
Set type: genes responding to endurance training in rat tissues
Resource: https://motrpac-data.org/

Up-regulated or higher (5):
- AABR07024139.1
- AABR07039446.1
- Hbb-b1 (hemoglobin, beta adult major chain)
- Pak2 (p21 (RAC1) activated kinase 2)
- Rps16 (ribosomal protein S16)

Down-regulated or lower (6):
Arc, Aspm, Corin, Ddx3, Rnf113a1, Wdr62
